Organism: Homo sapiens
Source: Enrichr library TISSUES Curated 2025
Set type: genes or proteins expressed in a tissue or cell type
Resource: https://tissues.jensenlab.org/Search

Genes (1555):
AAAS, AACS, AASDHPPT, ABCB8, ABCC4, ABHD12, ABHD12B, ABHD14B, ABI3, ABLIM1, ACER3, ACMSD, ACOT4, ACOX2, ACSF2, ACSM2A, ACSM3, ACSM5, ACTR1A, ACTR6, ACVR1B, ADAM15, ADAR, ADM, ADM2,
ADPGK, ADRA2C, AFAP1, AGA, AGMAT, AGPAT2, AGRN, AGTR2, AGTRAP, AGXT2, AHCYL1, AHNAK2, AIF1L, AIFM1, AKAP5, AKIP1, AKR1A1, AKR1B1, AKR1B10, AKR1C2, AKR1C3, ALDH18A1, ALDH1L1, ALDH3B1, ALDH4A1,
ALDH7A1, ALDH8A1, ALG13, ALKBH6, AMACR, AMOTL2, AMY2B, ANAPC13, ANAPC15, ANK3, ANKRA2, ANKRD13C, ANO10, ANP32A, ANTXR1, ANXA2, AOC1, AP2M1, AP2S1, APAF1, APBB2, APLN, APOBEC3G, APOO, AQP2,
AQP3, AQP6, ARAF, ARF1, ARF4, ARG2, ARHGAP10, ARHGAP21, ARHGAP5, ARHGEF10L, ARHGEF28, ARHGEF40, ARID4B, ARL17B, ARL4C, ARMCX3, ARMH4, ARPP21, ARSD, ARSF, ARSL, ASB2, ASPA, ASPG, ASPM,
ASS1, ATAD3C, ATF4, ATG4A, ATG7, ATP12A, ATP13A1, ATP1A4, ATP1B1, ATP2A2, ATP2A3, ATP5F1C, ATP5F1E, ATP5ME, ATP5MF, ATP5MG, ATP5PF, ATP6AP1, ATP6AP2, ATP6V0A4, ATP6V0B, ATP6V0D2, ATP6V1A, ATP6V1B1, ATP6V1B2,
ATP7A, ATRAID, AUNIP, AURKA, AVEN, AVPR2, AZIN1, B3GALNT1, B3GNT2, BAG6, BBOX1, BBS4, BCAR3, BCL2L15, BCL7A, BHMT, BHMT2, BICDL1, BIRC7, BLCAP, BLTP2, BMPR2, BNIP1, BNIP3L, BOLA2B,
BPTF, BRINP1, BRMS1L, BSND, BZW2, C1GALT1, CA12, CA2, CA7, CABIN1, CALB1, CALCOCO1, CALCOCO2, CALCR, CALM1, CALM2, CALM3, CAP1, CAPN1, CAPZA2, CARD8, CARNS1, CASK, CASP9, CASR,
CATSPERZ, CAV2, CBX5, CC2D1A, CCDC112, CCDC134, CCDC14, CCDC178, CCDC191, CCDC198, CCDC90B, CCL2, CCM2, CCNH, CCNI, CCNO, CCNQ, CCT3, CD151, CD320, CD40, CD70, CD99, CDAN1, CDC73,
CDCA7, CDCA8, CDCP1, CDH17, CDH6, CDK5RAP2, CDK5RAP3, CDK7, CDKN1B, CDKN2C, CELA3B, CELSR1, CENPL, CENPS-CORT, CENPW, CEP104, CEP57, CEP57L1, CERKL, CERS2, CETN2, CFH, CFLAR, CGGBP1, CGNL1,
CHAC2, CHDH, CHIA, CHMP4C, CHMP5, CHMP6, CHURC1-FNTB, CLCF1, CLCN5, CLCNKA, CLCNKB, CLDN1, CLDN10, CLDN15, CLDN19, CLDN8, CLEC1B, CLEC4E, CLEC7A, CLIC3, CLIC4, CLIC5, CLK4, CLN6, CLNS1A,
CLPTM1, CLTRN, CMKLR1, CMTM4, CNDP2, CNN3, CNOT8, CNPPD1, CNRIP1, COBLL1, COCH, COL18A1, COL4A3, COL4A4, COL4A5, COL4A6, COL6A1, COLEC11, COMMD1, COMMD10, COMMD8, COPZ1, COQ3, CORO1A, COTL1,
COX6B1, CPSF6, CPT1C, CRCP, CRELD1, CRHBP, CRIPT, CRIPTO, CRTAP, CRTC2, CRYZ, CSF1, CSRNP1, CSRP1, CSTF2, CTBP2, CTC1, CTHRC1, CTNS, CTRC, CTSD, CTSF, CTSH, CTSV, CTXN3,
CUL2, CUZD1, CWC15, CXCL5, CXCL8, CXXC1, CYGB, CYP27A1, CYP27B1, CYP2C8, CYP2C9, CYP4A11, CYP4A22, CYP4F2, CYP4V2, CYRIA, CYRIB, DAO, DAPK3, DAPP1, DBT, DCAF16, DCTN5, DDAH1, DDIT4,
DDTL, DDX39B, DDX51, DDX54, DEFB1, DEPDC4, DEPDC7, DFFA, DGUOK, DHH, DHRS12, DHRS7B, DHTKD1, DHX32, DIAPH3, DIDO1, DIS3L, DISP1, DKK3, DLAT, DMRT2, DMRTA1, DMTN, DNAH6, DNAJA3,
DNAJB12, DNAJB6, DNAJC22, DNAJC25, DNASE1, DNM3, DNPH1, DOCK4, DOCK6, DOCK7, DOK5, DPCD, DPEP1, DPH2, DPM1, DPP3, DPP4, DPY19L2, DPY30, DPYS, DRC8, DTD1, DUSP6, DUT, DYNC1I2,
DYNC2LI1, DYNLRB1, DYRK4, E2F4, EARS2, EDN2, EEF1E1, EFCAB7, EFHB, EFHC1, EGF, EGFL7, EGFLAM, EHBP1, EHHADH, EIF1B, EIF4E2, EIF4G2, ELAPOR2, ELF3, ELF5, ELMO1, ELMOD1, ELOVL1, EMC2,
EMILIN2, EMSY, ENO1, ENPEP, EPC2, EPHB1, EPHX2, EPS8L2, ERCC6, ERCC8, ERG28, ERH, ERLEC1, ESRRA, ESRRG, ESYT1, ETNPPL, ETV1, ETV6, EVC2, EVPLL, EYA1, EZR, F2RL1, F8,
FAAH2, FABP1, FABP4, FAF1, FAHD1, FAM114A1, FAM151A, FAM171A1, FAM217B, FAM222B, FANCG, FARS2, FASN, FASTKD4, FAXC, FBP1, FBXL13, FBXO11, FBXO6, FCHO2, FCHSD2, FDFT1, FEM1C, FER1L6, FGF13,
FGF9, FGL1, FHIP1B, FKBP14, FKBP9, FLII, FLRT3, FN3K, FN3KRP, FNDC3B, FOLR2, FOXI1, FOXP1, FPGT, FPR1, FRK, FRMD3, FRYL, FSTL1, FSTL5, FTCD, FTL, FUT5, FUT6, FXR2,
FXYD2, FXYD3, FXYD4, FYRD1, GAL3ST1, GALNT10, GALNT11, GALNT6, GALNT9, GAPDH, GAS2, GAS6, GATB, GATM, GBA2, GC, GCA, GDE1, GDF3, GDNF, GFAP, GFER, GFPT2, GFRA1, GGCT,
GGPS1, GGT1, GGT6, GHITM, GHRL, GIGYF2, GIN1, GINS4, GJB3, GK5, GLIPR1, GLIS2, GLRX, GLRX3, GLYAT, GLYATL1, GM2A, GMFB, GMNN, GMPPA, GNAI2, GNL2, GNPDA2, GNS, GOLM2,
GPAT3, GPATCH1, GPATCH4, GPHN, GPR137B, GPR146, GPR17, GPR75-ASB3, GPR87, GPRASP2, GPRC6A, GPX2, GPX3, GRB10, GRHL3, GRHPR, GRIK4, GRINA, GRK4, GRN, GRTP1, GRWD1, GSTP1, GTF2F2, GTF3C5,
GTPBP4, GUCY1A1, GUCY1B1, GYPE, GYS1, HACD3, HADHB, HAO2, HAUS4, HAVCR1, HCAR1, HDAC8, HDGFL2, HEATR6, HECTD1, HECTD4, HEG1, HEPACAM2, HERPUD2, HES4, HGD, HHIPL2, HHLA2, HIF3A, HIKESHI,
HINT2, HKDC1, HMOX2, HNF1A, HNF4G, HNMT, HNRNPA1, HNRNPC, HOGA1, HOXD4, HOXD8, HPS3, HPS6, HPSE, HRNR, HSD11B2, HSD17B11, HSD17B7, HSH2D, HTRA2, HUS1, HYAL2, HYI, ICAM1, ICE2,
IDH1, IDI1, IFRD2, IGFBP3, IGSF11, IGSF8, IL10RB, IL18, IL6R, ILDR1, IMPA1, ING3, INSC, INSRR, INVS, IRF3, IRF5, IRS4, IRX2, ITCH, ITGB5, ITSN1, IYD, JMJD8, KALRN,
KANK4, KANSL1, KAT14, KATNAL1, KBTBD2, KCNE4, KCNH6, KCNH8, KCNIP2, KCNJ1, KCNJ10, KCNJ15, KCNJ16, KCNK1, KCNK10, KCNK3, KCNK5, KCNQ1, KCNS3, KCNV1, KDELR3, KDF1, KGD4, KIAA0319L, KIF22,
KIF2C, KIFC1, KIRREL1, KISS1R, KL, KLF15, KLHDC2, KLHDC7A, KLHL14, KLHL22, KLHL3, KLK1, KLRC1, KNG1, KNSTRN, KRABD5, KRIT1, KRR1, KRT23, KRT33B, KRT8, KRTCAP2, KYAT1, LACC1, LARGE2,
LBHD1, LDAH, LEO1, LFNG, LGALS9, LIMS3, LIMS4, LIN7B, LIN9, LIPC, LIPT1, LITAF, LLPH, LMBR1L, LMF1, LMF2, LMNA, LMO2, LOC102724023, LONP1, LOXL2, LPCAT2, LRG1, LRP12, LRP2,
LRP6, LRRC2, LRRC8E, LRRN4, LSM3, LXN, LYG1, LYPD1, LYPD3, LYSMD3, LZIC, MAGEF1, MAIP1, MALL, MALT1, MAN1A1, MAP2K6, MAPRE3, MARK3, MARVELD1, MAT2A, MBD5, MBIP, MBOAT7, MCCC1,
MCCC2, MCCD1, MDH2, MDK, MEAK7, MECOM, MED15, MED21, MED7, METRN, METTL1, MGAM, MGST3, MICU1, MICU2, MID2, MINDY4, MIOX, MITF, MKLN1, MLC1, MLF1, MLH1, MLPH, MMADHC,
MMP12, MMP21, MMP26, MMP7, MOB4, MOCS1, MOGAT1, MON1B, MORF4L1, MPHOSPH6, MPPED2, MPST, MPV17L, MRAP2, MRM1, MRM3, MROH7, MRPL30, MRPL48, MRPL49, MRPS11, MRPS30, MRPS5, MRPS6, MS4A12,
MSH5, MT2A, MTARC1, MTCH1, MTFR2, MTMR14, MTREX, MTTP, MUC20, MUSK, MUTYH, MYCBP2, MYDGF, MYO15B, MYO1E, MYO3B, NAA60, NAALADL2, NAGK, NANOS2, NAP1L2, NAPSA, NAT14, NCAM1, NCAPH,
NCK1, NCLN, NCOA7, NDRG1, NDUFA12, NDUFA2, NDUFA8, NDUFB5, NDUFC2, NDUFS1, NDUFS4, NDUFS5, NDUFV1, NECAB1, NECAP1, NECTIN3, NEDD4L, NEK6, NEMF, NEURL4, NF1, NFATC3, NFE2L3, NFKBIA, NFYB,
NGRN, NHERF2, NHLRC1, NIPBL, NLRP2, NME5, NME7, NMNAT3, NOAZFP, NOB1, NOL3, NOL7, NOL9, NONO, NOX4, NOX5, NOXA1, NPDC1, NPHP4, NPHS2, NPL, NPR1, NPRL2, NPRL3, NR0B2,
NR2F2, NR2F6, NR3C1, NR3C2, NRAS, NRF1, NRP1, NSA2, NT5C3A, NUDC, NUDCD2, NUDT16, NUGGC, NUP42, NUP62, NUPR1, NVL, OAT, OCIAD2, OCRL, OGDHL, OLA1, OPA3, OPCML, OPRD1,
OSBP, OSR2, OSTC, OSTF1, OTUD5, OXA1L, OXCT1, P2RX1, P2RX4, P2RX5, P2RY2, P3H4, PAAF1, PACS1, PAFAH1B1, PAIP1, PANK4, PAQR3, PAQR5, PARD3, PARD6A, PARK7, PARP10, PARP3, PARP6,
PARVG, PATJ, PAWR, PAX2, PAX8, PAXBP1, PCBD2, PCCA, PCCB, PCDHB14, PCK1, PCK2, PCSK5, PCSK6, PCSK7, PCTP, PCYOX1L, PDAP1, PDCD10, PDE7A, PDGFRL, PDLIM7, PDPK1, PDZK1, PDZK1IP1,
PEAK1, PEPD, PEX2, PEX5L, PFKL, PGA4, PGA5, PGAM5, PGAP2, PGGT1B, PGM1, PGM2, PGRMC2, PHACTR2, PHACTR3, PIGP, PIN4, PIP4P2, PIP5K1B, PISD, PJA1, PKHD1, PKM, PKN1, PLA2G15,
PLA2G1B, PLA2R1, PLAA, PLAAT4, PLAU, PLCD4, PLEKHG3, PLEKHM2, PLEKHO1, PLG, PLLP, PLOD2, PLSCR1, PLVAP, PLXNA4, PM20D1, PMEPA1, PML, PMPCA, PNISR, PNKD, PNPLA1, PNPT1, POC1B-GALNT4, PODN,
POLD4, POLN, POLR1B, POLR1F, POLR2C, POLR2J, POLR2L, POP5, POPDC2, PORCN, POTEF, POU5F1, POU5F1B, PPFIA2, PPFIA4, PPIL2, PPM1B, PPP1R9B, PPP2CB, PPP2R5D, PPP6C, PPT2, PQBP1, PRCP, PRDX1,
PRDX3, PRICKLE1, PRICKLE3, PRKCG, PRKCI, PRMT2, PRMT6, PRMT9, PRNP, PROC, PRODH, PROM2, PRPF31, PRR5, PRUNE1, PRUNE2, PSCA, PSMA3, PSMA4, PSMA7, PSMB5, PSMB7, PSMC3, PSMC6, PSMD13,
PSPC1, PSPH, PTGER1, PTGER3, PTGES2, PTGES3, PTGR1, PTH1R, PTK6, PTMS, PTPMT1, PTPRA, PTPRU, PUS7, PXMP2, PYROXD1, QPCTL, QPRT, QSOX1, QTMAN, RAB42, RAB6A, RAB6C, RABAC1, RABL6,
RAI1, RALGAPA2, RANBP6, RANGAP1, RAPGEF3, RARRES2, RBBP6, RBBP7, RBM25, RBM41, RBMX, RBP5, RDH11, RDH12, REXO2, RFK, RGL3, RGS2, RGS3, RGS9BP, RHBDF2, RHCG, RHEX, RHPN2, RIBC2,
RILPL2, RINL, RITA1, RMND1, RNASE7, RNASEL, RND3, RNF13, RNF135, RNF186, RNF19B, RNF216, RNF24, RNF34, RNF7, RNF8, RNLS, RNPS1, RORA, RORC, RPA3, RPL14, RPL23, RPL27, RPL27A,
RPL28, RPL36, RPL36AL, RPL8, RPLP2, RPP14, RPP30, RPS16, RPS17, RPS24, RRN3, RRP1B, RSL24D1, RSRC1, RTL4, RTN3, RTN4, RTTN, RUBCN, RWDD3, RXRA, S100A11, S100A5, SACK1D, SAR1A,
SARDH, SAV1, SC5D, SCN3A, SCNN1A, SCNN1B, SCNN1G, SCRN3, SCTR, SCYL3, SDC1, SDCBP, SDR42E1, SEC14L2, SEC63, SECTM1, SELENOF, SELENOT, SENP8, SERHL2, SERPINA3, SERPINB7, SERTAD4, SESTD1, SET,
SF1, SF3B2, SFTPA2, SGSH, SH3BGRL, SH3GLB1, SH3YL1, SHISA4, SHISA5, SIGMAR1, SIRPA, SKIL, SLC10A7, SLC12A3, SLC13A1, SLC13A2, SLC13A3, SLC14A2, SLC15A2, SLC16A4, SLC17A1, SLC17A3, SLC17A4, SLC17A9, SLC1A5,
SLC20A1, SLC22A11, SLC22A12, SLC22A13, SLC22A15, SLC22A16, SLC22A2, SLC22A3, SLC22A5, SLC22A6, SLC22A7, SLC22A8, SLC22A9, SLC23A1, SLC23A3, SLC24A5, SLC25A1, SLC25A23, SLC25A36, SLC26A1, SLC26A6, SLC27A2, SLC28A1, SLC28A2, SLC29A3,
SLC29A4, SLC2A2, SLC2A6, SLC2A9, SLC30A4, SLC30A8, SLC33A1, SLC34A1, SLC34A3, SLC35A5, SLC35B3, SLC35F6, SLC35G1, SLC35H1, SLC36A2, SLC37A4, SLC38A5, SLC38A7, SLC39A1, SLC39A11, SLC39A5, SLC39A7, SLC3A1, SLC43A3, SLC47A2,
SLC4A10, SLC4A11, SLC4A4, SLC4A7, SLC4A9, SLC5A10, SLC5A2, SLC60A1, SLC60A2, SLC66A1, SLC66A2, SLC6A12, SLC6A13, SLC6A18, SLC6A19, SLC6A8, SLC7A1, SLC7A10, SLC7A11, SLC7A13, SLC7A7, SLC7A8, SLC7A9, SLC9A1, SLC9A3,
SLCO1C1, SLCO3A1, SLCO4A1, SLF2, SMAD1, SMAD2, SMARCA1, SMARCAD1, SMIM29, SMN1, SMN2, SMOX, SNAP47, SNAPC1, SNAPC5, SNRPA1, SNRPN, SNU13, SNX10, SNX11, SNX21, SNX24, SNX8, SNX9, SOAT2,
SORBS2, SOX13, SP100, SP8, SPAG9, SPATA13, SPG11, SPHK1, SPTLC1, SPTLC3, SPTSSA, SRD5A1, SRRT, SRXN1, SSX4, SSX4B, STARD3NL, STAT3, STAU1, STC1, STC2, STEAP3, STIM2, STK32A, STK40,
STMN1, STMN2, STRIP2, STX16, STX5, STXBP2, SUCNR1, SULT1A3, SULT1A4, SULT1C4, SUMO2, SUPT20H, SURF1, SVIL, SYCP2, SYMPK, SYNCRIP, SYNE1, SYNPO, SZT2, TAB2, TAB3, TACR1, TAF10, TAF1A,
TAFA1, TANK, TBC1D16, TBC1D31, TBC1D7, TBCD, TBX3, TCEA1, TCIM, TEF, TFB1M, TFDP2, TFEB, TFF1, TGDS, TGFA, TGFBI, TGM2, THRA, THRB, THYN1, TIGD5, TIMM17A, TIMM8A, TIMP3,
TINAG, TINAGL1, TKFC, TKT, TLE1, TLE2, TLR4, TM4SF18, TMCC1, TMED3, TMEM106A, TMEM11, TMEM138, TMEM14A, TMEM14B, TMEM154, TMEM161A, TMEM163, TMEM174, TMEM175, TMEM183A, TMEM207, TMEM216, TMEM35B, TMEM38B,
TMEM39A, TMEM51, TMEM52B, TMEM53, TMEM63A, TMEM87A, TMEM9, TMSB10, TMUB1, TMX2, TNFAIP8, TNFRSF11B, TNFRSF9, TNNI1, TNRC6A, TNS2, TNS3, TOM1L1, TOMM34, TOR1A, TOR1B, TOR3A, TP53, TPD52L2, TPM3,
TPMT, TRAF3IP2, TRAK1, TRAM1, TREH, TRIB1, TRIM45, TRIM46, TRIM6-TRIM34, TRIO, TRIP6, TRIT1, TRMT2A, TRPC4, TRPM6, TRPV4, TRPV6, TSC22D1, TSEN34, TSHZ1, TSNARE1, TSPAN13, TSPAN15, TSPAN2, TSTD1,
TTC19, TTPA, TUBGCP6, TUFM, TUFT1, TVP23B, TWF2, TXNDC12, TXNDC15, TXNDC9, TYK2, U2SURP, UBAP1, UBASH3B, UBD, UBE2V2, UBE2W, UBL5, UBR4, UCKL1, UFC1, UFL1, UFM1, UGT1A10, UGT1A9,
UGT2B7, UGT3A1, ULK4, UMOD, UNC13B, UNC93B1, UPK1A, UPK1B, UPK2, UPK3A, UPP2, UQCR10, UQCRB, UQCRFS1, USB1, USF1, USH1C, USP25, USP34, USP5, UTP11, VAMP3, VAMP4, VAV2, VEGFC,
VEPH1, VIL1, VIPAS39, VKORC1, VKORC1L1, VMP1, VNN2, VPS16, VPS4A, VPS72, VSIG2, VTA1, VTI1B, WAC, WARS2, WASHC2C, WDFY3, WDR24, WDR72, WDR76, WDR77, WDR81, WDR83, WFDC1, WNK4,
WNT5A, WRAP53, WSCD2, WWC2, XPNPEP2, XRCC6, XRN1, XXYLT1, XYLB, YBX3, YIPF5, YIPF6, ZBTB20, ZC3H11A, ZC3HAV1, ZC3HC1, ZCCHC17, ZCCHC4, ZDHHC9, ZFAND3, ZFAND6, ZFHX4, ZFP41, ZHX1, ZHX2,
ZMIZ2, ZMYM5, ZMYND10, ZNF148, ZNF213, ZNF215, ZNF219, ZNF236, ZNF326, ZNF335, ZNF343, ZNF350, ZNF354C, ZNF365, ZNF385D, ZNF394, ZNF396, ZNF410, ZNF438, ZNF493, ZNF566, ZNF581, ZNF618, ZNF639, ZNF641,
ZNF7, ZNF841, ZNG1A, ZSCAN26, ZYX

Gene list: URINARY SYSTEM
